Set: Blood-hematopoietic Stem Cell
Species: Homo sapiens
Database: Enrichr library Tabula Sapiens
Set type: marker genes of a cell type
Resource: https://tabula-sapiens-portal.ds.czbiohub.org/

Genes (100):
- ACTG1 (actin gamma 1)
- B2M (beta-2-microglobulin)
- CD74 (CD74 molecule)
- EEF1A1 (eukaryotic translation elongation factor 1 alpha 1)
- EEF1B2 (eukaryotic translation elongation factor 1 beta 2)
- EIF1 (eukaryotic translation initiation factor 1)
- FAU (FAU ubiquitin like and ribosomal protein S30 fusion)
- FTH1 (ferritin heavy chain 1)
- FTL (ferritin light chain)
- GAPDH (glyceraldehyde-3-phosphate dehydrogenase)
- H3-3B (H3.3 histone B)
- HBA2 (hemoglobin subunit alpha 2)
- HNRNPA1 (heterogeneous nuclear ribonucleoprotein A1)
- HSP90AB1 (heat shock protein 90 alpha family class B member 1)
- MT-ATP6 (mitochondrially encoded ATP synthase 6)
- MT-CO1 (mitochondrially encoded cytochrome c oxidase I)
- MT-CO2 (mitochondrially encoded cytochrome c oxidase II)
- MT-CO3 (mitochondrially encoded cytochrome c oxidase III)
- MT-CYB (mitochondrially encoded cytochrome b)
- MT-ND1 (mitochondrially encoded NADH dehydrogenase 1)
- MT-ND2 (mitochondrially encoded NADH dehydrogenase 2)
- MT-ND3 (mitochondrially encoded NADH dehydrogenase 3)
- MT-ND4 (mitochondrially encoded NADH dehydrogenase 4)
- MT-ND5 (mitochondrially encoded NADH dehydrogenase 5)
- NACA (nascent polypeptide associated complex subunit alpha)
- NPM1 (nucleophosmin 1)
- PTMA (prothymosin alpha)
- RACK1 (receptor for activated C kinase 1)
- RPL10A (ribosomal protein L10a)
- RPL11 (ribosomal protein L11)
- RPL12 (ribosomal protein L12)
- RPL13A (ribosomal protein L13a)
- RPL14 (ribosomal protein L14)
- RPL15 (ribosomal protein L15)
- RPL18 (ribosomal protein L18)
- RPL18A (ribosomal protein L18a)
- RPL19 (ribosomal protein L19)
- RPL21 (ribosomal protein L21)
- RPL22 (ribosomal protein L22)
- RPL23A (ribosomal protein L23a)
- RPL26 (ribosomal protein L26)
- RPL27 (ribosomal protein L27)
- RPL27A (ribosomal protein L27a)
- RPL28 (ribosomal protein L28)
- RPL29 (ribosomal protein L29)
- RPL3 (ribosomal protein L3)
- RPL30 (ribosomal protein L30)
- RPL31 (ribosomal protein L31)
- RPL32 (ribosomal protein L32)
- RPL34 (ribosomal protein L34)
- RPL35 (ribosomal protein L35)
- RPL35A (ribosomal protein L35a)
- RPL36 (ribosomal protein L36)
- RPL37 (ribosomal protein L37)
- RPL37A (ribosomal protein L37a)
- RPL38 (ribosomal protein L38)
- RPL39 (ribosomal protein L39)
- RPL4 (ribosomal protein L4)
- RPL41 (ribosomal protein L41)
- RPL5 (ribosomal protein L5)
- RPL6 (ribosomal protein L6)
- RPL7 (ribosomal protein L7)
- RPL7A (ribosomal protein L7a)
- RPL8 (ribosomal protein L8)
- RPL9 (ribosomal protein L9)
- RPLP0 (ribosomal protein lateral stalk subunit P0)
- RPLP1 (ribosomal protein lateral stalk subunit P1)
- RPLP2 (ribosomal protein lateral stalk subunit P2)
- RPS10 (ribosomal protein S10)
- RPS11 (ribosomal protein S11)
- RPS13 (ribosomal protein S13)
- RPS14 (ribosomal protein S14)
- RPS15 (ribosomal protein S15)
- RPS15A (ribosomal protein S15a)
- RPS16 (ribosomal protein S16)
- RPS18 (ribosomal protein S18)
- RPS19 (ribosomal protein S19)
- RPS2 (ribosomal protein S2)
- RPS20 (ribosomal protein S20)
- RPS21 (ribosomal protein S21)
- RPS23 (ribosomal protein S23)
- RPS24 (ribosomal protein S24)
- RPS25 (ribosomal protein S25)
- RPS27 (ribosomal protein S27)
- RPS27A (ribosomal protein S27a)
- RPS28 (ribosomal protein S28)
- RPS29 (ribosomal protein S29)
- RPS3 (ribosomal protein S3)
- RPS3A (ribosomal protein S3A)
- RPS4X (ribosomal protein S4 X-linked)
- RPS5 (ribosomal protein S5)
- RPS6 (ribosomal protein S6)
- RPS7 (ribosomal protein S7)
- RPS8 (ribosomal protein S8)
- RPS9 (ribosomal protein S9)
- RPSA (ribosomal protein SA)
- TMSB10 (thymosin beta 10)
- TMSB4X (thymosin beta 4 X-linked)
- TPT1 (tumor protein, translationally-controlled 1)
- UBA52 (ubiquitin A-52 residue ribosomal protein fusion product 1)
